Organism: Sus scrofa
Source: Gene Ontology annotations
Aspect: biological process
Evidence codes: IBA biological aspect of ancestor; IEA electronic annotation

Genes annotated directly (1):
- AMH (anti-Mullerian hormone): involved in, IEA

Genes annotated directly: involved in, IBA (5):
- DMRT1 (doublesex and mab-3 related transcription factor 1)
- DMRT2 (doublesex and mab-3 related transcription factor 2)
- DMRT3 (doublesex and mab-3 related transcription factor 3)
- DMRTA1 (DMRT like family A1)
- DMRTA2 (DMRT like family A2)

Further genes annotated to more specific terms (92):
- LHX1 (LIM homeobox 1)
- A0A5G2RK49
- NANOG (Nanog homeobox)
- ZNF830 (zinc finger protein 830)
- ADAM18 (ADAM metallopeptidase domain 18)
- LOC403333 (cytochrome P450 family 19 subfamily A member 1)
- C1H18orf63 (chromosome 1 C18orf63 homolog)
- GATA4 (GATA binding protein 4)
- EIF2B5 (eukaryotic translation initiation factor 2B subunit epsilon)
- EIF2B2 (eukaryotic translation initiation factor 2B subunit beta)
- SOX9 (SRY-box transcription factor 9)
- STAT5A (signal transducer and activator of transcription 5A)
- IRX5 (iroquois homeobox 5)
- A0A8W4FPD2
- A0A287AE08
- ADAM3A
- KITLG (KIT ligand)
- GJA1 (gap junction protein alpha 1)
- ADAM32 (ADAM metallopeptidase domain 32)
- ADAM29 (ADAM metallopeptidase domain 29)
- LRP2 (LDL receptor related protein 2)
- STRA6 (signaling receptor and transporter of retinol STRA6)
- NKX3-1 (NK3 homeobox 1)
- NPPC (natriuretic peptide C)
- A0A4X1THN6
- A0A287BNZ6
- NPR2 (natriuretic peptide receptor 2)
- WNT2B (Wnt family member 2B)
- WNT5A (Wnt family member 5A)
- CYP19A1 (cytochrome P450 family 19 subfamily A member 1)
- CCDC182 (coiled-coil domain containing 182)
- GATA1 (GATA binding protein 1)
- NR0B1 (nuclear receptor subfamily 0 group B member 1)
- ADAM21 (ADAM metallopeptidase domain 21)
- ADAM20 (ADAM metallopeptidase domain 20)
- RBP4 (retinol binding protein 4)
- HNF1B (HNF1 homeobox B)
- KIT (KIT proto-oncogene, receptor tyrosine kinase)
- CHD7 (chromodomain helicase DNA binding protein 7)
- F1S4A3
- LHB (luteinizing hormone subunit beta)
- WT1 (WT1 transcription factor)
- SIX4 (SIX homeobox 4)
- SOD1 (superoxide dismutase 1)
- MAMLD1 (mastermind like domain containing 1)
- NR5A1 (nuclear receptor subfamily 5 group A member 1)
- ADAM30 (ADAM metallopeptidase domain 30)
- LOC100049687
- DNAAF11 (dynein axonemal assembly factor 11)
- GATA3 (GATA binding protein 3)
- FOXL2 (forkhead box L2)
- TIFAB (TIFA inhibitor)
- FSHR (follicle stimulating hormone receptor)
- SLIT2 (slit guidance ligand 2)
- FOXF2 (forkhead box F2)
- MIR455 (microRNA mir-455)
- GATA6 (GATA binding protein 6)
- LOC110258345 (disintegrin and metalloproteinase domain-containing protein 20-like)
- A0A287AJR1
- LOC110256875
- QSOX2 (quiescin sulfhydryl oxidase 2)
- SRD5A2 (steroid 5 alpha-reductase 2)
- LHFPL2 (LHFPL tetraspan subfamily member 2)
- HYAL3 (hyaluronidase 3)
- PTPN11 (protein tyrosine phosphatase non-receptor type 11)
- ACE (angiotensin I converting enzyme)
- HMGB2 (high mobility group box 2)
- FSHB (follicle stimulating hormone subunit beta)
- LHCGR (luteinizing hormone/choriogonadotropin receptor)
- NIPBL (NIPBL cohesin loading factor)
- ING2 (inhibitor of growth family member 2)
- AR (androgen receptor)
- CYP19A2 (cytochrome P450 19A2)
- F1RJL7
- PKD1 (polycystin 1, transient receptor potential channel interacting)
- NRIP1 (nuclear receptor interacting protein 1)
- NUP107 (nucleoporin 107)
- CBX2 (chromobox 2)
- BMPR1B (bone morphogenetic protein receptor type 1B)
- I3L6Z4
- INHBA (inhibin subunit beta A)
- SRD5A1 (steroid 5 alpha-reductase 1)
- A0A5G2QTR7
- FGF9 (fibroblast growth factor 9)
- NEUROG1 (neurogenin 1)
- RARA (retinoic acid receptor alpha)
- NR2F2 (nuclear receptor subfamily 2 group F member 2)
- TNFAIP6 (TNF alpha induced protein 6)
- TFAP2C (transcription factor AP-2 gamma)
- STAT5B (signal transducer and activator of transcription 5B)
- REN (renin)
- SLIT3 (slit guidance ligand 3)

GO term: sex differentiation
The establishment of the sex of an organism by physical differentiation.
Identifier: GO:0007548
Parent terms: is a developmental process involved in reproduction
Child terms with annotated genes: development of animal secondary sexual characteristics (2); development of primary sexual characteristics (82); female sex differentiation (35); male sex differentiation (56); genitalia development (15)
